Compound: Ki-20227
Species: Homo sapiens
Database: Probes & Drugs

Targets (64):
- ABL1 (ABL proto-oncogene 1, non-receptor tyrosine kinase): biochemical pActivity 6.29
- ABL2 (ABL proto-oncogene 2, non-receptor tyrosine kinase): biochemical pActivity 6.02
- AURKA (aurora kinase A): biochemical pActivity 5.64
- AURKB (aurora kinase B): biochemical pActivity 6.8
- AURKC (aurora kinase C): biochemical pActivity 6.82
- AXL (AXL receptor tyrosine kinase): biochemical pActivity 6.85
- BLK (BLK proto-oncogene, Src family tyrosine kinase): biochemical pActivity 6.92
- BMPR1B (bone morphogenetic protein receptor type 1B): biochemical pActivity 5.66
- BTK (Bruton tyrosine kinase): biochemical pActivity 5.13
- CDPK1: biochemical pActivity 5.75
- CSF1R (colony stimulating factor 1 receptor): inhibitor; biochemical pActivity 8.89; cellular pActivity 5.08
- CSK (C-terminal Src kinase): biochemical pActivity 5.6
- CSNK1E (casein kinase 1 epsilon): biochemical pActivity 6.28
- DDR1 (discoidin domain receptor tyrosine kinase 1): biochemical pActivity 7.92
- DDR2 (discoidin domain receptor tyrosine kinase 2): biochemical pActivity 7.06
- EGFR (epidermal growth factor receptor): biochemical pActivity 5.58
- EPHA1 (EPH receptor A1): biochemical pActivity 5.58
- EPHA8 (EPH receptor A8): biochemical pActivity 5.41
- EPHB6 (EPH receptor B6): biochemical pActivity 8.3
- ERBB4 (erb-b2 receptor tyrosine kinase 4): biochemical pActivity 5.16
- FGR (FGR proto-oncogene, Src family tyrosine kinase): biochemical pActivity 5.75
- FLT1 (fms related receptor tyrosine kinase 1): biochemical pActivity 6.89
- FLT3 (fms related receptor tyrosine kinase 3): biochemical pActivity 5.66
- FLT4 (fms related receptor tyrosine kinase 4): biochemical pActivity 6.41
- FRK (fyn related Src family tyrosine kinase): biochemical pActivity 6.51
- FYN (FYN proto-oncogene, Src family tyrosine kinase): biochemical pActivity 5.15
- GAK (cyclin G associated kinase): biochemical pActivity 5.82
- HCK (HCK proto-oncogene, Src family tyrosine kinase): biochemical pActivity 6.36
- HIPK4 (homeodomain interacting protein kinase 4): biochemical pActivity 5.29
- IRAK3 (interleukin 1 receptor associated kinase 3): biochemical pActivity 5.64
- KDR (kinase insert domain receptor): inhibitor; biochemical pActivity 7.92
- KIT (KIT proto-oncogene, receptor tyrosine kinase): inhibitor; biochemical pActivity 6.35; cellular pActivity 5.06
- LCK (LCK proto-oncogene, Src family tyrosine kinase): biochemical pActivity 6.58
- LIMK2 (LIM domain kinase 2): biochemical pActivity 6.3
- LYN (LYN proto-oncogene, Src family tyrosine kinase): biochemical pActivity 6.15
- MAP2K1 (mitogen-activated protein kinase kinase 1): biochemical pActivity 5.77
- MAP2K2 (mitogen-activated protein kinase kinase 2): biochemical pActivity 5.55
- MAP2K5 (mitogen-activated protein kinase kinase 5): biochemical pActivity 8.13
- MAP3K19 (mitogen-activated protein kinase kinase kinase 19): biochemical pActivity 5.62
- MAP3K20 (mitogen-activated protein kinase kinase kinase 20): biochemical pActivity 5.48
- MAP4K5 (mitogen-activated protein kinase kinase kinase kinase 5): biochemical pActivity 5.52
- MERTK (MER proto-oncogene, tyrosine kinase): biochemical pActivity 6.34
- MET (MET proto-oncogene, receptor tyrosine kinase): biochemical pActivity 6.06
- MINK1 (misshapen like kinase 1): biochemical pActivity 5.58
- MST1R (macrophage stimulating 1 receptor): biochemical pActivity 5.5
- NEK11 (NIMA related kinase 11): biochemical pActivity 5.96
- NLK (nemo like kinase): biochemical pActivity 5.52
- PDGFRA (platelet derived growth factor receptor alpha): biochemical pActivity 9.31
- PDGFRB (platelet derived growth factor receptor beta): inhibitor; biochemical pActivity 6.66; cellular pActivity 5.06
- PLK4 (polo like kinase 4): biochemical pActivity 6.85
- PTK6 (protein tyrosine kinase 6): biochemical pActivity 7.16
- RET (ret proto-oncogene): biochemical pActivity 5.82
- RIPK2 (receptor interacting serine/threonine kinase 2): biochemical pActivity 6.54
- SLK (STE20 like kinase): biochemical pActivity 7.22
- SRC (SRC proto-oncogene, non-receptor tyrosine kinase): biochemical pActivity 5.64
- SRMS (src-related kinase lacking C-terminal regulatory tyrosine and N-terminal myristylation sites): biochemical pActivity 6.4
- STK10 (serine/threonine kinase 10): biochemical pActivity 7.66
- STK4 (serine/threonine kinase 4): biochemical pActivity 5.11
- TESK1 (testis associated actin remodelling kinase 1): biochemical pActivity 5.96
- TGFBR2 (transforming growth factor beta receptor 2): biochemical pActivity 6.5
- TNIK (TRAF2 and NCK interacting kinase): biochemical pActivity 5.64
- TNK2 (tyrosine kinase non receptor 2): biochemical pActivity 6.6
- TYRO3 (TYRO3 protein tyrosine kinase): biochemical pActivity 5.7
- YES1 (YES proto-oncogene 1, Src family tyrosine kinase): biochemical pActivity 5.51
